# Collagen degradation

Organism: Homo sapiens
Source: Harmonizome dataset Reactome Pathways 2024
Set type: pathway
Association: protein-pathway associations from curated pathways
Measurement: association by literature curation

Genes (64):
ADAM10, ADAM17, ADAM9, COL10A1, COL11A1, COL11A2, COL12A1, COL13A1, COL14A1, COL15A1, COL16A1, COL17A1, COL18A1, COL19A1, COL1A1, COL1A2, COL23A1, COL25A1, COL26A1, COL2A1, COL3A1, COL4A1, COL4A2, COL4A3, COL4A4,
COL4A5, COL4A6, COL5A1, COL5A2, COL5A3, COL6A1, COL6A2, COL6A3, COL6A5, COL6A6, COL7A1, COL8A1, COL8A2, COL9A1, COL9A2, COL9A3, CTSB, CTSD, CTSK, CTSL, ELANE, FURIN, MMP1, MMP10, MMP11,
MMP12, MMP13, MMP14, MMP15, MMP19, MMP2, MMP20, MMP3, MMP7, MMP8, MMP9, PHYKPL, PRSS2, TMPRSS6

Link: https://reactome.org/PathwayBrowser/#/R-HSA-1442490
